Transcription factor: ZNF66 (zinc finger protein 66)
Species: Homo sapiens
Database: ChEA3 tissue library, endocrine glands
Content: genes co-expressed with the factor in samples of this tissue

Co-expressed genes (300):
RGMA, MIR9-1HG, KLHL33, MYO18A, PPP1R27, MTBP, LRRC28, MICB, SPN, TNNT2, CCL5, POU5F2, ZNF253, PROSER3, RP4-569D19.5, STOML1, UGT1A1, KCNAB3, FAM227B, HERC2P8, HERC2P5, WFDC8, RP11-333E13.4, MPLKIP, TTYH1,
WHAMM, KLHL6, RP11-515E23.1, ZNF397, MARCKSL1P2, ADAM3A, SLC9A4, GABPB2, HNRNPA1P54, RP11-153I24.5, QPCTL, ZC3H12D, CIBAR1P2, METTL16, SPACA6, PPIL6, RP11-777J24.1, PUS1, SLC35E3, ZNF850, ZNF320, RPL32P3, IGHVII-30-43, TMEM130, EIF3EP2,
RNASEK-C17orf49, MKNK1, RP11-229P13.2, FFAR2, PFAS, AC013262.1, RHOXF2, CDH7, ZNF665, BCL11A, NOL9, PARP11, XKR4, GPATCH11, ISLR2, MINAR2, BST1, RP11-603K19.1, CIART, ZNF791, PPM1N, INPP4B, PDSS2, P2RX5-TAX1BP3, TRMT2B,
PCLAF, DDX50P1, ZNF268, CLSPN, ZBTB8B, AL354828.2, VTI1A, BRIP1, BCDIN3D, RP5-1000K24.2, ARHGAP11B, AP4S1, MTHFD2P1, HCN1, CREG2, MSH5, ZNF37BP, METTL2A, RP11-805L22.2, RPL31P50, ZNF556, ZNF8, ZNF26, NR2E1, AC005077.7,
TCF23, RP11-465I4.3, GSG1, RPL12P26, AC005740.3, RP11-510I6.2, ATP8B5P, RPL12P7, C1orf146, NPHS2, CSF3R, EIF4BP2, PCDHGA5, CDKL1, SHOX, CCL15, KHDC1, NCF4, RP11-169L17.3, PLPPR4, FBXW12, RPH3A, AC136289.1, KIAA1210, C12orf43,
GFOD1, MZB1, ITGAD, LHX9, GBP1P1, ZNF382, MALRD1, PLA2G4E, THAP9, ZNF506, MOK, ING2, TTLL7, ZNF793, PRR7, DFFA, ZNF843, FAM27E3, SPP2, PLAG1, FAR2P3, RP11-154D6.2, RPP21, CD3G, NPM1P40,
CYP20A1, NPM3, KLF8, CYP4F8, TMEM119, MMACHC, ATP6V0A2, PAEP, ZNF576, LIN28B, RSKR, RP11-77I22.4, GALNTL5, TTLL9, TECRP1, NR1I3, IHO1, PXYLP1, ACOXL, SCLY, XPNPEP3, PEAK3, PAN3, ACSM2B, LRAT,
RP11-331G2.6, ZNF383, GS1-184P14.2, PLAC9, PTGES3L, RP11-294O2.1, SLC35F1, ZNF157, NIPAL1, PGBD4, MRPS17P1, PINLYP, RPL7P9, GP2, EXPH5, PDZD7, LRCH3, CLVS1, IDO2, ATP1A4, MYADML, FAM221A, GPR82, CEP112, ZNF500,
KLLN, RP11-646D13.1, ZNF260, GPR157, ABCB5, MPV17L, CYP8B1, NALCN, KCNB1, MITD1, PDE6A, ZBP1, CMC2, MTCO1P2, CATSPERB, RNF152, CYP2B6, NEUROD2, CDH15, BSND, CTD-2521M24.4, RPL10P3, AGMO, SLC68A1, ZNF527,
PLPPR2, PIF1, MIDEAS, SERPINA10, ZC3H8, EMX2, CDYL, BROX, PRSS27, NMD3, RP11-381O7.3, RPS26P31, SLIRP-OT1, H2BC26, DNAH17, PLIN5, RP4-701O16.5, FRY, RNASEK, FANCC, CNTLN, NSRP1, ANKS3, COA8, RPP14,
MRPL3, SCIMP, RPL34P31, BCORP1, CYSLTR1, SPECC1L-ADORA2A, CFAP206, TRIM39, C5orf63, MS4A7, TMC7, ADRB1, AC092933.4, SCNM1, NABP1, ING1, PPIAP11, KCNA7, PARPBP, HSD17B7, RPL7P6, LIPH, UTP6, NAGK, ACBD7,
PLEKHS1, SPATA32, PDGFA, GNRHR2, THOC5, SRGAP3, WNT2B, ZSCAN25, MNS1, SFXN1, SSH2, RP11-354K4.1, UBE3D, NIFKP4, C5AR2, ERCC4, GPM6A, INPP5B, SLC2A11, FCN1, GPALPP1, AC004057.1, RP11-38O23.4, ZNF595, RP11-339B9.1
